Gene list: TE15
Species: Homo sapiens
Database: Harmonizome dataset Achilles Cell Line Gene Essentiality Profiles
Description: Human esophageal squamous cell carcinoma cell line. (BRENDA Tissue and Enzyme Source Ontology, BTO_0004598)
Set type: cell line
Association: gene-cell line associations by sensitivity of cell line to gene knockdown
Measurement: relative cell proliferation

Increased fitness (189):
KRT4, WNK1, LOC442028, ASNS, PLA2G3, LZIC, TAAR2, H3-5, CHRNB2, HOXC10, CDC5L, UBE3B, TAF2, EXO1, NR4A3, TAF4, UCP3, SNRPF, SLC26A9, MMD2, MITF, ASAH2, KDM3A, APC, MASTL,
STX12, GPR174, PTCH1, RAB9A, MIS18BP1, TAS2R38, PTPRCAP, NR5A1, NDUFA8, ARHGAP15, DHX37, OR7E5P, PRKG2, COTL1, SLC2A5, CENPF, OR2G3, PSMB1, ZNF835, ZC3HAV1, NRG1, BAAT, SP3, VRK3, NSRP1,
CD72, OR3A1, PRKD3, APBB1, ITPR3, RBM19, ASH2L, CD3G, APBB3, USP49, BPTF, CBX7, ADSL, SLC7A1, IFNA10, PCDHGA10, HNRNPK, ADGRE3, SASH3, DPYD, NRBP1, ACKR5, APOH, KCNH8, ETV6,
HCRTR2, TDRD9, WFDC5, PCSK1, MUC7, HBD, SLC27A5, MYEF2, EIF2B2, GRB10, IARS2, LYAR, P2RY13, CLSTN2, MRGPRF, TNFRSF13C, AANAT, ZNF599, MARCO, TBX21, PTRH2, MRPL37, ADH6, MBL2, GTF3C1,
FGF17, H2AC17, RANBP2, CYP4A22, HARS2, ACO2, KIF20A, BMP15, RPS6KA1, BRD8, ZNF107, SYT13, IFNA7, TSC22D2, ARF4, AFF4, TMEM14A, IFNA4, PGM3, RAB40B, KRT5, PSME1, KLK4, THNSL1, SEPTIN3,
LRP3, SLC22A12, PYCR2, URI1, SP1, PRDM5, HNF4G, KRTAP23-1, RALBP1, GRM8, POP1, MS4A6E, H2BW2, PSIP1, CES1, IL6R, PAX9, TXN, CBX2, LPP, ITGAM, GMDS, NR1H4, SCO2, VPS37A,
UCHL3, NUDT1, DDB1, NUMA1, ERCC6L, OR2J2, LPAR2, NOCT, GPR65, CTSD, RSAD1, USP5, CASP8AP2, MT3, NR3C1, PSMC6, OR2G2, MAD1L1, APOBEC3H, GRINA, CNGA1, GBX2, SUZ12, IL2RB, LAMP1,
TRIP11, KISS1, MICU1, WARS1, OLFML2B, THADA, NAT10, CTPS2, KRT28, ISL1, BRD2, COL5A2, ZNF439, EPCAM

Decreased fitness (172):
PTENP1, SULT2A1, BUB1, DSTYK, ALDOC, ZNF420, AKR1D1, PRKY, LARGE1, RXRB, NTF3, MFN1, OR1B1, VANGL1, NODAL, ZNF281, CAPN5, OGG1, ADAMTS16, CBR1, PARP16, AIFM3, HEMK1, ITGB1, AHCYL2,
CNNM1, RSPH1, GPR183, OIT3, PDE9A, ACTR2, ANXA1, SEMA6A, LRRK2, TRIM31, TRIM48, NCS1, PC, GDF2, ZBTB22, ACAA1, WFIKKN2, MEF2A, CRYBB2, CYP1A2, HIBADH, H2AC4, PHACTR3, PTEN, ATP6V0D2,
ST6GALNAC4, PPP2R2A, ADAM28, HSDL1, OVCA2, ALG1, TNFAIP8L2-SCNM1, KHDRBS2, PAQR8, CAP1, COBL, GPX3, KYNU, DCTN1, VN1R1, ZNF569, GSK3B, CAMKV, MTMR1, COX7A1, GTF2IRD1, ZBTB17, CKAP5, TANK, CABP1,
QRFPR, STRN, PLCB2, CYP3A4, ELP4, WDR54, CHD2, TRIM68, LILRA4, SLC10A6, SPSB1, OXCT1, FBXO11, CITED2, MMP27, SNAPIN, CES5A, SKA2, MEF2C, LSM1, GAPDHS, ELAVL1, ERBB3, PAQR3, CD8B,
SOCS6, MAPRE2, SAE1, VPREB1, RAB11FIP5, NFATC3, SLC26A2, CDH13, NOXA1, ARHGAP35, MTHFD1L, SLC22A9, MATR3, ACVR2B, ACTR3B, MDH1, EDF1, TRIM50, DCHS2, HCAR2, FH, TAL1, CD47, ARL3, PTGES3,
PCK1, CCDC12, HCFC2, GTSE1, TNFAIP8, ZNF141, MAN1A2, SRP9, EID2, CIB2, ATG4B, EPC1, GNA13, MAP3K7, UBR1, EFNA2, CENPA, CACNA2D1, CREG1, LGSN, SNRNP200, OVOL1, ARHGEF25, CIITA, ROGDI,
PEBP1, COX6B1, CLN8, CSNK1G3, TERF1, DLK2, PHLPP2, H2AC7, ZNF793, TACC3, PEX12, COL8A1, ATP2C1, CABLES1, POT1, CLEC7A, CACNG4, TTF2, PGLS, MFAP1, DFFA, PRICKLE4
